Organism: Mus musculus
Source: Alliance of Genome Resources curated wild-type expression
Aspect: anatomical structure

Genes expressed here (6):
- Arx (aristaless related homeobox): (TS16, immunohistochemistry) PMID:14992814
- Tmsb4x (thymosin, beta 4, X chromosome): (TS15, RNA in situ) PMID:7739809
- Notch2 (notch 2): (TS15, knock-in reporter) PMID:10393120
- Tle5 (TLE family member 5, transcriptional modulator): (TS15, RNA in situ) PMID:8369224
- Shh (sonic hedgehog signaling molecule): (TS15, RNA in situ) PMID:41253813
- Dag1 (dystroglycan 1): (TS15, immunohistochemistry) PMID:17676646

Structure: future brain floor plate
Identifier: EMAPA:32677
Parent terms: is a floor plate; part of future brain
